Organism: Homo sapiens
Source: Human Phenotype Ontology gene annotations

Genes with this phenotype in their diseases (1):
- PIGT (phosphatidylinositol glycan anchor biosynthesis class T): Intellectual disability-seizures-hypophosphatasia-ophthalmic-skeletal anomalies syndrome (ORPHA:369837, occasional)

Phenotype: Downgaze palsy
A limitation of the ability to direct one's gaze below the horizontal meridian.
Identifier: HP:0025330
Synonyms: Downgaze paresis; Supranuclear downgaze palsy
Parent terms: is a Vertical supranuclear gaze palsy
